GO term: triglyceride catabolic process
Species: Gallus gallus
Database: Gene Ontology annotations
Description: The chemical reactions and pathways resulting in the breakdown of a triglyceride, any triester of glycerol.
Identifier: GO:0019433
Synonyms: triacylglycerol catabolic process; triacylglycerol catabolism; triglyceride breakdown; triglyceride catabolism; triglyceride degradation
Parent terms: is a triglyceride metabolic process; is a acylglycerol catabolic process
Aspect: biological process
Evidence codes: IBA biological aspect of ancestor; IEA electronic annotation; ISS sequence or structural similarity

Genes annotated directly (6):
- APOA5 (apolipoprotein A5): involved in, IEA
- FABP4 (fatty acid binding protein 4): involved in, IEA
- LIPC (lipase C, hepatic type): involved in, IBA; IEA
- LPL (lipoprotein lipase): involved in, ISS; IBA; IEA
- MGLL (monoglyceride lipase): involved in, IEA
- PNPLA2 (patatin like phospholipase domain containing 2): involved in, IBA; IEA

Genes annotated directly: involved in, IBA (9):
PNPLA4 PNLIPRP1 PNLIPRP3 PNPLA1 APOC3 LIPG LIPE LOC771362 PNPLA1L
